Trypanosoma brucei: curated Gene Ontology annotations (part 1 of 2)
Source: UniProt-GOA
Evidence codes: EXP inferred from experiment; HDA high-throughput direct assay; IC inferred by curator; IDA direct assay; IEP expression pattern; IGI genetic interaction; IMP mutant phenotype; IPI physical interaction; ISA sequence alignment; ISM sequence model; ISO sequence orthology; RCA reviewed computational analysis; TAS traceable author statement

CTP biosynthetic process (biological process, GO:0006241)
- NDPK (Nucleoside diphosphate kinase): acts upstream of or within, ISM

DNA metabolic process (biological process, GO:0006259)
- MSH2 (DNA mismatch repair proteins mutS family domain-containing protein): acts upstream of or within, ISM

DNA replication (biological process, GO:0006260)
- POLIB (DNA polymerase I-like protein B): acts upstream of or within, ISM
- POLID (DNA-directed DNA polymerase): acts upstream of or within, ISM

DNA replication initiation (biological process, GO:0006270)
- CDC47 (DNA helicase): acts upstream of or within, ISA; acts upstream of or within, IMP PMID:21799014

DNA topological change (biological process, GO:0006265)
- Q7Z011 (Topoisomerase I C-terminal domain-containing protein): acts upstream of or within, EXP PMID:15478803

DNA-templated transcription (biological process, GO:0006351)
- MTRNAP (DNA-directed RNA polymerase): acts upstream of or within, ISM

GPI anchor biosynthetic process (biological process, GO:0006506)
- GPI12 (N-acetylglucosaminylphosphatidylinositol deacetylase): acts upstream of or within, IMP PMID:12364327

GTP biosynthetic process (biological process, GO:0006183)
- NDPK: acts upstream of or within, TAS PMID:11080591

N-terminal protein amino acid acetylation (biological process, GO:0006474)
- ARD1 (N-acetyltransferase domain-containing protein): acts upstream of or within, TAS PMID:11163439

RNA modification (biological process, GO:0009451)
- Q95W12 (RNA-editing complex protein MP18): acts upstream of or within, TAS PMID:11564867
- MP46 (RNA editing complex protein MP46): acts upstream of or within, TAS PMID:12649499
- RBP16 (CSD domain-containing protein): acts upstream of or within, TAS PMID:10207031
- MP44 (RNA editing complex protein MP44): acts upstream of or within, IMP PMID:12796303
- Q952G2 (SUN domain-containing protein): acts upstream of or within, TAS PMID:11250905
- MP99 (Endonuclease/exonuclease/phosphatase domain-containing protein): acts upstream of or within, TAS PMID:12649499
- MP24 (RNA editing complex protein MP24): acts upstream of or within, TAS PMID:12649499

RNA nucleotide deletion (biological process, GO:0070706)
- Q95W15 (C2H2-type domain-containing protein): acts upstream of or within, IDA PMID:11564867

RNA nucleotide insertion (biological process, GO:0070705)
- Q95W15: acts upstream of or within, IDA PMID:11564867

RNA processing (biological process, GO:0006396)
- TBP34 (RRM domain-containing protein): acts upstream of or within, ISM
- TBP37 (RRM domain-containing protein): acts upstream of or within, ISM
- Q9NIH4 (RNA binding protein La-like protein): acts upstream of or within, ISM
- O96971 (Polyadenylate-binding protein): acts upstream of or within, ISA
- La (La protein): acts upstream of or within, ISM

RNA splicing (biological process, GO:0008380)
- Sm-G (Sm protein G): acts upstream of or within, ISM
- Sm-E (Small nuclear ribonucleoprotein E): acts upstream of or within, ISM

RNA splicing, via transesterification reactions (biological process, GO:0000375)
- Sm-G: acts upstream of or within, ISM
- Sm-E: acts upstream of or within, ISM

RNA stabilization (biological process, GO:0043489)
- GRBC2 (RESC1/2 CYTH-like domain-containing protein): involved in, IGI with UniProtKB:B6SBL8 PMID:20086102
- GRBC1 (RESC1/2 CYTH-like domain-containing protein): involved in, IGI with UniProtKB:B6SBL9 PMID:20086102

SRP-dependent cotranslational protein targeting to membrane (biological process, GO:0006614)
- Q26733 (BiP/GRP78): acts upstream of or within, TAS PMID:8227199

UTP biosynthetic process (biological process, GO:0006228)
- NDPK: acts upstream of or within, ISM

amino acid metabolic process (biological process, GO:0006520)
- GDH (NAD-specific glutamate dehydrogenase): acts upstream of or within, TAS PMID:10376989

biosynthetic process (biological process, GO:0009058)
- Q964F0 (aspartate transaminase): acts upstream of or within, ISM
- Q964F1 (Aspartate aminotransferase): acts upstream of or within, ISM

carbohydrate metabolic process (biological process, GO:0005975)
- HK (Phosphotransferase): acts upstream of or within, TAS PMID:12144928
- FBPase (fructose-bisphosphatase): acts upstream of or within, ISM

cell adhesion (biological process, GO:0007155)
- MSP-C (Leishmanolysin-like peptidase): acts upstream of or within, ISM

cell cycle DNA replication (biological process, GO:0044786)
- CDC47: acts upstream of or within, IMP PMID:21799014

cell division (biological process, GO:0051301)
- Q95UM8 (Cell cycle associated protein Mob1-2): acts upstream of or within, IMP PMID:15773982

cell morphogenesis (biological process, GO:0000902)
- PDEB1 (Phosphodiesterase): acts upstream of or within, IMP PMID:29672041

cellular response to antimycin A (biological process, GO:0072745)
- mTryP (thioredoxin-dependent peroxiredoxin): acts upstream of or within, IMP PMID:32388269

cellular response to heat (biological process, GO:0034605)
- mTryP: acts upstream of or within, IMP PMID:32388269

cilium movement involved in cell motility (biological process, GO:0060294)
- PKA-R (Cyclic nucleotide-binding domain-containing protein): acts upstream of or within, IMP PMID:21685506

double-strand break repair (biological process, GO:0006302)
- Mre11 (Mre11 DNA-binding domain-containing protein): acts upstream of or within, TAS PMID:12467970

endocytosis (biological process, GO:0006897)
- Rab11 (Small GTPase Rab11): acts upstream of or within, IMP PMID:29582527

endosomal transport (biological process, GO:0016197)
- Rab11: acts upstream of or within, IDA PMID:12744719

fatty acid metabolic process (biological process, GO:0006631)
- ACS2 (AMP-dependent synthetase/ligase domain-containing protein): acts upstream of or within, IDA PMID:11535136
- ACS3 (AMP-dependent synthetase/ligase domain-containing protein): acts upstream of or within, IDA PMID:11535136
- ACS4 (AMP-dependent synthetase/ligase domain-containing protein): acts upstream of or within, IDA PMID:11535136
- ACS1 (AMP-dependent synthetase/ligase domain-containing protein): acts upstream of or within, IDA PMID:11535136

glycolytic process (biological process, GO:0006096)
- PEX2 (RING-type domain-containing protein): acts upstream of or within, IMP PMID:12077356
- HK: acts upstream of or within, IMP PMID:17028241

interstrand cross-link repair (biological process, GO:0036297)
- Mre11: acts upstream of or within, IMP PMID:31082713

intracellular calcium ion homeostasis (biological process, GO:0006874)
- Q86C61 (Calcium-transporting ATPase): acts upstream of or within, IMP PMID:14724285
- PPase1 (H(+)-exporting diphosphatase): acts upstream of or within, IMP PMID:12121996

intracellular pH reduction (biological process, GO:0051452)
- PPase1: acts upstream of or within, IMP PMID:12121996

intracellular signal transduction (biological process, GO:0035556)
- PKA-R: acts upstream of or within, ISA
- PI3K (non-specific serine/threonine protein kinase): acts upstream of or within, ISM

mRNA cis splicing, via spliceosome (biological process, GO:0045292)
- Lsm8 (Sm domain-containing protein): acts upstream of or within, IMP PMID:14990572
- tsr1ip (Splicing factor pTSR1 interacting protein): acts upstream of or within, IMP PMID:24922194

mRNA export from nucleus (biological process, GO:0006406)
- RHS4a (Retrotransposon hot spot (RHS) protein): acts upstream of or within, IMP PMID:30544263

mRNA metabolic process (biological process, GO:0016071)
- PUF1 (PUM-HD domain-containing protein): acts upstream of or within, ISM

mRNA modification (biological process, GO:0016556)
- mHel61 (Probable eukaryotic initiation factor 4A): acts upstream of or within, IMP PMID:9271369
- Q952G2: acts upstream of or within, IMP PMID:19620277
- Q95W13 (C2H2-type domain-containing protein): acts upstream of or within, IDA PMID:11564867
- MP61 (RNase III domain-containing protein): acts upstream of or within, TAS PMID:12649499; acts upstream of or within, IMP PMID:16269544
- gBP21 (SUN domain-containing protein): acts upstream of or within, TAS PMID:9013632; acts upstream of or within, IMP PMID:19620277
- MP67 (RNA editing complex protein MP67): acts upstream of or within, TAS PMID:12649499
- Q95W14 (C2H2-type domain-containing protein): acts upstream of or within, IDA PMID:11564867

mRNA processing (biological process, GO:0006397)
- Sm-F (Sm protein F): acts upstream of or within, ISM
- Lsm4 (U6 snRNA-associated Sm-like protein LSm4): acts upstream of or within, ISM

mRNA splicing, via spliceosome (biological process, GO:0000398)
- Lsm4: acts upstream of or within, ISM
- Lsm5 (Sm domain-containing protein): acts upstream of or within, ISM
- Lsm7 (Sm domain-containing protein): acts upstream of or within, ISM
- Lsm8: acts upstream of or within, IMP PMID:14990572

mRNA stabilization (biological process, GO:0048255)
- RBP38 (Trypanosoma Tc-38 (p38) protein domain-containing protein): acts upstream of or within, IDA PMID:12796301

mRNA trans splicing, SL addition (biological process, GO:0045291)
- Q26791 (DNA-directed RNA polymerase subunit): acts upstream of or within, IGI with GeneDB:Tb927.2.4510 PMID:23478263

mRNA trans splicing, via spliceosome (biological process, GO:0000365)
- Sm-F: acts upstream of or within, IPI with GeneDB:Tb927.7.3120 PMID:19429779
- Lsm4: acts upstream of or within, IPI with GeneDB:Tb927.7.3120 PMID:19429779
- Lsm5: acts upstream of or within, IPI with GeneDB:Tb927.7.3120 PMID:19429779
- Sm-G: acts upstream of or within, IPI with GeneDB:Tb927.7.3120 PMID:19429779
- Lsm7: acts upstream of or within, IPI with GeneDB:Tb927.7.3120 PMID:19429779
- Lsm8: acts upstream of or within, IMP PMID:14990572
- tsr1ip: acts upstream of or within, IMP PMID:24922194
- Sm-E: acts upstream of or within, IPI with GeneDB:Tb927.7.3120 PMID:19429779

mRNA transcription by RNA polymerase II (biological process, GO:0042789)
- RHS4a: acts upstream of or within, IMP PMID:30544263

malate metabolic process (biological process, GO:0006108)
- Q95WV4 (Malate dehydrogenase): acts upstream of or within, IDA PMID:11606232

maturation of 5S rRNA (biological process, GO:0000481)
- Q9NIH4: acts upstream of or within, IMP PMID:30993866
- La: acts upstream of or within, IMP PMID:30993866

methionyl-tRNA aminoacylation (biological process, GO:0006431)
- Q8WRE7 (Formyl transferase N-terminal domain-containing protein): acts upstream of or within, TAS PMID:11792845

microtubule nucleation (biological process, GO:0007020)
- Q94771 (Tubulin gamma chain): acts upstream of or within, IMP PMID:12676092

microtubule polymerization (biological process, GO:0046785)
- Q9NI44 (Epsilon tubulin): acts upstream of or within, ISA

microtubule-based movement (biological process, GO:0007018)
- Q9NI45 (Tubulin delta chain): acts upstream of or within, ISA

mismatch repair (biological process, GO:0006298)
- MSH2: acts upstream of or within, ISM

mitochondrial DNA replication (biological process, GO:0006264)
- RBP38: acts upstream of or within, IMP PMID:16809774
- POLIB: acts upstream of or within, IMP PMID:20132449
- MTRNAP: acts upstream of or within, IMP PMID:11859084

mitochondrial RNA modification (biological process, GO:1900864)
- Q95W15: acts upstream of or within, IMP PMID:11927563

mitochondrial electron transport, NADH to ubiquinone (biological process, GO:0006120)
- Q8MQU0 (Putative NADH dehydrogenase): acts upstream of or within, TAS PMID:12615338

mitochondrial transcription (biological process, GO:0006390)
- MTRNAP: acts upstream of or within, IMP PMID:11859084

mitochondrion organization (biological process, GO:0007005)
- MCA1 (Peptidase C14 caspase domain-containing protein): acts upstream of or within, IDA PMID:12062425

mitotic cell cycle (biological process, GO:0000278)
- HDO4 (histone deacetylase): acts upstream of or within, IMP PMID:12100550
- ZFP (CCHC-type domain-containing protein): acts upstream of or within, IMP PMID:18048338
- cks1 (Cyclin-dependent kinases regulatory subunit): acts upstream of or within, IMP PMID:12682070
- CYC2 (Cyclin): acts upstream of or within, TAS PMID:10722661

mitotic cytokinesis (biological process, GO:0000281)
- Q8I8A8 (Putative mitotic B-type cyclin CycB2): acts upstream of or within, IDA PMID:12682070
- CYC6 (Cyclin 6): acts upstream of or within, IDA PMID:12682070
- Q26801 (non-specific serine/threonine protein kinase): acts upstream of or within, TAS PMID:12123446

mitotic spindle assembly (biological process, GO:0090307)
- Q8I8A8: acts upstream of or within, IMP PMID:29530930
- CYC6: acts upstream of or within, IMP PMID:29530930

modulation of formation of structure involved in a symbiotic process (biological process, GO:0044145)
- PKA-R: acts upstream of or within, IMP PMID:24336212

nucleobase-containing compound metabolic process (biological process, GO:0006139)
- mHel61: acts upstream of or within, ISM

nucleobase-containing small molecule interconversion (biological process, GO:0015949)
- Q8MX28 (thymidine kinase): acts upstream of or within, ISM

nucleoside metabolic process (biological process, GO:0009116)
- Q6IEK0 (Putative NTPDase): acts upstream of or within, ISA

pentose-phosphate shunt (biological process, GO:0006098)
- g6pd (Glucose-6-phosphate 1-dehydrogenase): acts upstream of or within, TAS PMID:10867008

peroxisome fission (biological process, GO:0016559)
- PEX11 (Glycosomal membrane protein): acts upstream of or within, IDA PMID:9649425

peroxisome membrane biogenesis (biological process, GO:0016557)
- PEX2: acts upstream of or within, TAS PMID:12077356

peroxisome organization (biological process, GO:0007031)
- PEX2: acts upstream of or within, IMP PMID:12077356

phosphate-containing compound metabolic process (biological process, GO:0006796)
- Q27787 (Serine/threonine-protein phosphatase): acts upstream of or within, ISM

phosphorylation (biological process, GO:0016310)
- PPDK (Pyruvate, phosphate dikinase): acts upstream of or within, ISM

post-transcriptional regulation of gene expression (biological process, GO:0010608)
- Q7Z029 (inorganic diphosphatase): acts upstream of or within, IDA PMID:24945722
- Q6R7Z5 (Peptidase C1A papain C-terminal domain-containing protein): acts upstream of or within, IDA PMID:24945722
- DNAJ (J domain-containing protein): acts upstream of or within, IDA PMID:24945722
- RBP16: acts upstream of or within, IDA PMID:24945722
- NDPK: acts upstream of or within, IDA PMID:24945722
- Q67BJ9 (Rab1): acts upstream of or within, IDA PMID:24945722
- PUF1: acts upstream of or within, IDA PMID:26784394
- Lsm8: acts upstream of or within, IDA PMID:24945722
- gBP21: acts upstream of or within, IDA PMID:24945722
- O96971: acts upstream of or within, IDA PMID:24945722; acts upstream of or within, IDA PMID:26784394
- erf3 (Tr-type G domain-containing protein): acts upstream of or within, IDA PMID:26784394

protein folding (biological process, GO:0006457)
- DNAJ: acts upstream of or within, ISM
- Q26733: acts upstream of or within, TAS PMID:8227199
- Q8WSG7 (T-complex protein 1 subunit alpha): acts upstream of or within, ISA

protein import (biological process, GO:0017038)
- PEX2: acts upstream of or within, IMP PMID:12077356

protein metabolic process (biological process, GO:0019538)
- Q9BMX8 (Proteasome subunit beta): acts upstream of or within, TAS PMID:9165063
- psa7 (Proteasome alpha-type subunits domain-containing protein): acts upstream of or within, TAS PMID:9165063

protein phosphorylation (biological process, GO:0006468)
- PKA-R: acts upstream of or within, ISM
- Q26798 (Protein kinase domain-containing protein): acts upstream of or within, ISM
- Q26801: acts upstream of or within, IDA PMID:12123446; acts upstream of or within, ISM
- Q26802 (Mitogen-activated protein kinase): acts upstream of or within, ISM

protein refolding (biological process, GO:0042026)
- DNAJ: acts upstream of or within, ISA

proteolysis (biological process, GO:0006508)
- Q9U8G2 (Proteasome activator PA28 C-terminal domain-containing protein): acts upstream of or within, TAS PMID:10567354
- MSP-C: acts upstream of or within, ISM
- MCA1: acts upstream of or within, ISM
- Rpn12 (CSN8/PSMD8/EIF3K domain-containing protein): acts upstream of or within, ISM

pyrimidine deoxyribonucleotide salvage (biological process, GO:0010139)
- Q8MX28: acts upstream of or within, IMP PMID:27820863

pyrimidine nucleotide metabolic process (biological process, GO:0006220)
- Q8MX28: acts upstream of or within, IMP PMID:27820863

quorum sensing (biological process, GO:0009372)
- PKA-R: acts upstream of or within, IMP PMID:24336212

rRNA metabolic process (biological process, GO:0016072)
- RRP41B (Exoribonuclease phosphorolytic domain-containing protein): acts upstream of or within, IMP PMID:11447124

rRNA processing (biological process, GO:0006364)
- EAP4 (Exoribonuclease phosphorolytic domain-containing protein): acts upstream of or within, IMP PMID:12821657
- RRP6 (HRDC domain-containing protein): acts upstream of or within, IMP PMID:11447124
- RRP41A (Exoribonuclease phosphorolytic domain-containing protein): acts upstream of or within, IMP PMID:11447124
- RRP40 (K Homology domain-containing protein): acts upstream of or within, IMP PMID:11447124
- tsr1ip: acts upstream of or within, IMP PMID:24922194

regulation of RNA stability (biological process, GO:0043487)
- Lsm8: acts upstream of or within, IMP PMID:14990572

regulation of TORC1 signaling (biological process, GO:1903432)
- PI3K: acts upstream of or within, IMP PMID:18796613

regulation of cell cycle (biological process, GO:0051726)
- Q8I8A9 (Putative G1 cyclin CycE4): acts upstream of or within, ISO; acts upstream of or within, IMP PMID:12665514
- Q8I8A8: acts upstream of or within, TAS PMID:12682070
- CYC6: acts upstream of or within, TAS PMID:12682070
- Q26801: acts upstream of or within, EXP PMID:20231285
- Q8WSG7: acts upstream of or within, ISA

regulation of cell size (biological process, GO:0008361)
- PI3K: acts upstream of or within, IMP PMID:18796613

regulation of mitochondrial membrane potential (biological process, GO:0051881)
- mTryP: acts upstream of or within, IMP PMID:32388269

regulation of mitotic cytokinesis (biological process, GO:1902412)
- Q26801: acts upstream of or within, IMP PMID:24453978

regulation of proteasomal protein catabolic process (biological process, GO:0061136)
- Q9U8G2: acts upstream of or within, IDA PMID:10567354

response to heat (biological process, GO:0009408)
- DNAJ: acts upstream of or within, IEP PMID:23592996

response to metal ion (biological process, GO:0010038)
- Q95W13: acts upstream of or within, IDA PMID:15749013

response to unfolded protein (biological process, GO:0006986)
- DNAJ: acts upstream of or within, ISA

ribosome biogenesis (biological process, GO:0042254)
- Q9NIH4: acts upstream of or within, IMP PMID:30993866
- La: acts upstream of or within, IMP PMID:30993866

small GTPase-mediated signal transduction (biological process, GO:0007264)
- O76189 (Trab5B): acts upstream of or within, ISM
- Q67BJ9: acts upstream of or within, ISM
- O76225 (Rab23): acts upstream of or within, ISM
- Rab11: acts upstream of or within, ISM
- TBRLP (GTP binding protein): acts upstream of or within, ISM
- RAB18 (Rab18): acts upstream of or within, ISM
- ARL3 (ADP ribosylation factor 3 homolog): acts upstream of or within, ISM

spliceosomal tri-snRNP complex assembly (biological process, GO:0000244)
- Lsm8: acts upstream of or within, IMP PMID:14990572

superoxide metabolic process (biological process, GO:0006801)
- Q967T0 (Superoxide dismutase): acts upstream of or within, ISM

translation (biological process, GO:0006412)
- O77067 (Large ribosomal subunit protein eL24-related N-terminal domain-containing protein): acts upstream of or within, ISM
- NHP2 (H/ACA ribonucleoprotein complex subunit 2): acts upstream of or within, ISM
- erf3: acts upstream of or within, ISA

trypanothione biosynthetic process (biological process, GO:0019342)
- tryS (Peptidase C51 domain-containing protein): acts upstream of or within, TAS PMID:11323309

ubiquitin-dependent protein catabolic process (biological process, GO:0006511)
- Rpt2 (26S proteasome regulatory subunit 4 homolog): acts upstream of or within, IMP PMID:11854272
- Rpn3 (26S proteasome regulatory subunit RPN3): acts upstream of or within, IDA PMID:11854272
- Rpn5 (PCI domain-containing protein): acts upstream of or within, IMP PMID:11854272
- Rpn6 (Probable 26S proteasome regulatory subunit rpn-6.2): acts upstream of or within, TAS PMID:11854272
- Rpt6 (AAA+ ATPase domain-containing protein): acts upstream of or within, IMP PMID:11854272
- Rpt4 (AAA+ ATPase domain-containing protein): acts upstream of or within, IMP PMID:11854272
- PRCE (Proteasome subunit beta): acts upstream of or within, ISM
- Rpn11 (MPN domain-containing protein): acts upstream of or within, IMP PMID:12213827
- Rpn7 (PCI domain-containing protein): acts upstream of or within, IMP PMID:11854272
- psa7: acts upstream of or within, ISM
- Rpt3 (AAA+ ATPase domain-containing protein): acts upstream of or within, TAS PMID:11854272

CMG complex (cellular component, GO:0071162)
- CDC47: part of, IDA PMID:21799014

Golgi membrane (cellular component, GO:0000139)
- PPase1: located in, ISO

MCM complex (cellular component, GO:0042555)
- CDC47: part of, IDA PMID:23451133

P-body (cellular component, GO:0000932)
- O96971: located in, IDA PMID:23382864

TORC1 complex (cellular component, GO:0031931)
- PI3K: part of, IPI with GeneDB:Tb927.11.620 PMID:18796613

U4/U6 x U5 tri-snRNP complex (cellular component, GO:0046540)
- Lsm8: part of, IMP PMID:14990572

U6 snRNP (cellular component, GO:0005688)
- Lsm4: part of, ISA PMID:14990572
- Lsm8: part of, ISA PMID:14990572

acidocalcisome (cellular component, GO:0020022)
- PPase1: located in, IDA PMID:12121996; located in, ISO

actin cytoskeleton (cellular component, GO:0015629)
- TrypARP (Actin-related protein): located in, ISM

axoneme (cellular component, GO:0005930)
- O76228 (Flagellum transition zone component): located in, IDA PMID:11163437
- PDEB1: located in, IDA
- PDE (Phosphodiesterase): located in, IDA
- TrypARP: located in, IDA
- FTZC (Flagellum transition zone component): located in, IDA PMID:11163437

bilobe structure (cellular component, GO:0120120)
- TBRLP: located in, IDA

cAMP-dependent protein kinase complex (cellular component, GO:0005952)
- PKA-R: part of, ISM; part of, IPI with GeneDB:Tb927.9.11100 PMID:30926779

cell surface (cellular component, GO:0009986)
- Q26795 (Procyclin PARP A): located in, TAS PMID:11171982

chaperonin-containing T-complex (cellular component, GO:0005832)
- Q8WSG7: part of, ISA

ciliary basal body (cellular component, GO:0036064)
- O76228: located in, IDA
- Q94771: located in, IDA; located in, IDA PMID:9044046
- mTryP: located in, IDA
- Q26798: located in, IDA PMID:28049148
- FTZC: located in, IDA

ciliary membrane (cellular component, GO:0060170)
- AK1 (Arginine kinase): located in, IDA PMID:24741115

ciliary plasm (cellular component, GO:0097014)
- Q964F0: located in, IDA
- ACS3: located in, IDA
- DNAJ: located in, IDA
- gpx1 (Glutathione peroxidase): located in, IDA
- Q964F1: located in, IDA
- NDPK: located in, IDA
- RLI (Putative ribonuclease L inhibitor): located in, IDA
- MTRNAP: located in, IDA
- RRP41A: located in, IDA
- O76225: located in, IDA
- GPI12: located in, IDA
- Rpn6: located in, IDA
- HDO2 (Histone deacetylase domain-containing protein): located in, IDA
- Q9BMX8: located in, IDA
- Q8WSG7: located in, IDA
- AK1: located in, IDA

ciliary pocket (cellular component, GO:0020016)
- Q67BJ9: located in, IDA

ciliary transition zone (cellular component, GO:0035869)
- O76228: located in, IDA PMID:27519801
- O76225: located in, IDA
- FTZC: located in, IDA PMID:27519801

cilium (cellular component, GO:0005929)
- PKA-R: located in, IDA PMID:21685506
- HK: located in, IDA PMID:22619756
- O76225: located in, IDA PMID:21676215
- AK1: located in, IDA PMID:23776565

contractile vacuole (cellular component, GO:0000331)
- PPase1: located in, ISO
- Rab11: located in, ISO PMID:21437209

cyclin-dependent protein kinase holoenzyme complex (cellular component, GO:0000307)
- CYC2: part of, IDA PMID:10722661

cytoplasm (cellular component, GO:0005737)
- Q95UM8: located in, EXP PMID:15773982
- O77067: located in, IDA
- RBP38: located in, IDA
- TBP34: located in, IDA
- Q7Z029: located in, IDA
- Q94771: located in, IDA
- Q964F0: located in, IDA
- Q8I8A9: located in, IDA
- PEX2: located in, IDA
- mHel61: located in, IDA
- ARD1: located in, IDA
- MSH2: located in, IDA
- GU1 (F-box/LRR-repeat protein 15/At3g58940/PEG3-like LRR domain-containing protein): located in, IDA
- Rpt2: located in, IDA
- Rpn3: located in, IDA
- Q9NI44: located in, IDA
- Q967T0: located in, IDA
- ACS3: located in, IDA
- Q8I8A8: located in, IDA
- HDO4: located in, IDA PMID:20624217; located in, IDA PMID:34407985
- DNAJ: located in, IDA
- POLIB: located in, IDA
- gpx1: located in, IDA
- O76189: located in, IDA
- ZFP: located in, IDA
- Q964F1: located in, IDA; located in, IDA PMID:11443076
- MP46: located in, IDA
- RBP16: located in, IDA
- NDPK: located in, IDA
- RRP6: located in, IDA PMID:17118470
- RLI: located in, IDA; located in, TAS PMID:14668021
- CDC47: located in, IDA
- Q95Z08 (RNB domain-containing protein): located in, IDA
- Rpn5: located in, IDA
- GDH: located in, IDA
- MTRNAP: located in, IDA
- Rpn1 (Proteasome regulatory non-ATP-ase subunit 1): located in, IDA
- RRP41A: located in, IDA
- g6pd: located in, IDA PMID:10867008
- Q95WV4: located in, IDA; located in, IDA PMID:11606232
- MBAP2 (Membrane-bound acid phosphatase 2): located in, IDA
- 6pgl (6-phosphogluconolactonase): located in, IC PMID:10867008
- Rpn12: located in, IDA
- PDEB1: located in, TAS PMID:11930001
- CYC6: located in, IDA
- O76225: located in, IDA
- GPI12: located in, IDA
- tryS: located in, IDA
- PUF1: located in, IDA; located in, IDA PMID:11897132
- Rpt1 (AAA+ ATPase domain-containing protein): located in, IDA
- Rpn6: located in, IDA
- TryP1 (thioredoxin-dependent peroxiredoxin): located in, ISA
- Q26798: located in, IDA
- MP99: located in, IDA
- Sm-D1 (Sm domain-containing protein): located in, IDA
- VCP (Valosin-containing protein homolog): located in, IDA PMID:10029305; located in, IDA
- Rpt6: located in, IDA
- PDE: located in, IDA; located in, TAS PMID:11930001
- TBP37: located in, IDA
- Q9NIH4: located in, IDA PMID:30993866
- ACS1: located in, IDA
- MP61: located in, IDA
- Q27787: located in, IDA
- NAT1 (Putative N-acetyltransferase subunit NAT1): located in, IDA
- O96971: located in, IDA PMID:23382864
- MP67: located in, IDA
- HDO2: located in, IDA; located in, IDA PMID:34407985
- TrypARP: located in, IDA
- Q26801: located in, IDA
- Q9BMX8: located in, IDA
- HDO1 (Histone deacetylase): located in, IDA PMID:34407985
- Q8MQU0: located in, IDA
- Rpn11: located in, IDA
- PAP (polynucleotide adenylyltransferase): located in, IDA
- Q8WSG7: located in, IDA
- La: located in, IDA PMID:30993866
- Q26765 (Major facilitator superfamily (MFS) profile domain-containing protein): located in, IDA
- ligIV-alpha (ATP-dependent DNA ligase family profile domain-containing protein): located in, IDA
- RHS4a: located in, IDA
- RAB18: located in, IDA
- Rpn7: located in, IDA
- psa7: located in, IDA
- AK1: located in, IDA
- erf3: located in, IDA
